Organism: Homo sapiens
Source: DISEASES (Jensen lab), knowledge channel; confidence from 1 to 5

Genes annotated directly (1):
- SOD1 (superoxide dismutase 1): confidence 4, AmyCo; UniProtKB-KW | confidence 5, MedlinePlus

Genes annotated directly: confidence 5, MedlinePlus | confidence 4, UniProtKB-KW (27):
SPG11 VAPB CHCHD10 OPTN DCTN1 SETX UBQLN2 FUS ATXN2 TRPM7 ALS2 ANG TARDBP ERBB4 SQSTM1 CHMP2B SIGMAR1 PRPH VCP TBK1 MATR3 PFN1 HNRNPA1 C9orf72 NEFH
FIG4 TUBA4A

Genes annotated directly: confidence 4, UniProtKB-KW (14):
- ANXA11 (annexin A11)
- CCNF (cyclin F)
- CYLD (CYLD lysine 63 deubiquitinase)
- DAO (D-amino acid oxidase)
- ELP3 (elongator acetyltransferase complex subunit 3)
- FGGY (FGGY carbohydrate kinase domain containing)
- KIF5A (kinesin family member 5A)
- LRP12 (LDL receptor related protein 12)
- MATR3-2
- NEK1 (NIMA related kinase 1)
- SPTLC1 (serine palmitoyltransferase long chain base subunit 1)
- TIA1 (TIA1 cytotoxic granule associated RNA binding protein)
- TMEM106B (transmembrane protein 106B)
- UBQLN4 (ubiquilin 4)

Genes annotated directly: confidence 5, MedlinePlus (17):
- SLC52A3 (solute carrier family 52 member 3)
- BSCL2 (BSCL2 lipid droplet biogenesis associated, seipin)
- DYNC1H1 (dynein cytoplasmic 1 heavy chain 1)
- HSPB1 (heat shock protein family B (small) member 1)
- SMN2 (survival of motor neuron 2, centromeric)
- GARS1 (glycyl-tRNA synthetase 1)
- ASAH1 (N-acylsphingosine amidohydrolase 1)
- AR (androgen receptor)
- SLC52A2 (solute carrier family 52 member 2)
- BICD2 (BICD cargo adaptor 2)
- HSPB8 (heat shock protein family B (small) member 8)
- IGHMBP2 (immunoglobulin mu DNA binding protein 2)
- SMN1 (survival of motor neuron 1, telomeric)
- HSPB3 (heat shock protein family B (small) member 3)
- FBXO38 (F-box protein 38)
- REEP1 (receptor accessory protein 1)
- UBA1 (ubiquitin like modifier activating enzyme 1)

Term: ICD10:G122
